# Juvenile Spinal Muscular Atrophy

Organism: Homo sapiens
Source: DisGeNET, curated associations
Class: Disease or Syndrome

Associated genes (4):
- SMN1 (survival of motor neuron 1, telomeric): score 1.00; CTD, GENOMICS_ENGLAND, UNIPROT; 8 papers
- SMN2 (survival of motor neuron 2, centromeric): score 0.70; CTD; 0 papers
- NAIP (NLR family apoptosis inhibitory protein): score 0.31; ORPHANET; 1 papers
- DYNC1H1 (dynein cytoplasmic 1 heavy chain 1): score 0.30; CTD; 0 papers

UMLS: C0152109
